Organism: Danio rerio
Source: Gene Ontology annotations
Aspect: biological process
Evidence codes: IMP mutant phenotype

Genes annotated directly (1):
- snx13 (sorting nexin 13): acts upstream of or within, IMP PMID:25295779

GO term: negative regulation of cardiac muscle cell apoptotic process
Any process that decreases the rate or extent of cardiac cell apoptotic process, a form of programmed cell death induced by external or internal signals that trigger the activity of proteolytic caspases whose actions dismantle a cardiac muscle cell and result in its death.
Identifier: GO:0010667
Synonyms: down regulation of cardiac muscle cell apoptosis; down-regulation of cardiac muscle cell apoptosis; downregulation of cardiac muscle cell apoptosis
Parent terms: is a negative regulation of striated muscle cell apoptotic process; is a regulation of cardiac muscle cell apoptotic process
Regulates: negatively regulates cardiac muscle cell apoptotic process
